Organism: Homo sapiens
Source: DIANA-TarBase v9 (part 1 of 2)

Targets supported by CLASH (2):
MT-CO3, MT-ND1

Targets supported by CLASH, HITS-CLIP (2):
PCDHA2 RARG

Targets supported by CLASH, HITS-CLIP, PAR-CLIP (1):
- AGO1 (argonaute RISC component 1)

Targets supported by CLASH, PAR-CLIP (1):
SEC14L1

Targets supported by Chimeric fragments (50):
- ACBD5 (acyl-CoA binding domain containing 5)
- ADM (adrenomedullin)
- ATP11A (ATPase phospholipid transporting 11A)
- ATP5MF (ATP synthase membrane subunit f)
- ATP6V1B2 (ATPase H+ transporting V1 subunit B2)
- B2M (beta-2-microglobulin)
- BCL2L12 (BCL2 like 12)
- BET1 (Bet1 golgi vesicular membrane trafficking protein)
- DBR1 (debranching RNA lariats 1)
- DLG5 (discs large MAGUK scaffold protein 5)
- DUT (deoxyuridine triphosphatase)
- EIF3L (eukaryotic translation initiation factor 3 subunit L)
- FOXC1 (forkhead box C1)
- JAK2 (Janus kinase 2)
- JUN (Jun proto-oncogene, AP-1 transcription factor subunit)
- KBTBD8 (kelch repeat and BTB domain containing 8)
- KIFBP (kinesin family binding protein)
- LEF1 (lymphoid enhancer binding factor 1)
- LRRC42 (leucine rich repeat containing 42)
- LRRC58 (leucine rich repeat containing 58)
- MAFK (MAF bZIP transcription factor K)
- MB21D2 (Mab-21 domain containing 2)
- MCM5 (minichromosome maintenance complex component 5)
- MOSPD1 (motile sperm domain containing 1)
- NEFL (neurofilament light chain)
- NHLRC3 (NHL repeat containing 3)
- NOL11 (nucleolar protein 11)
- PMAIP1 (phorbol-12-myristate-13-acetate-induced protein 1)
- PPP2CA (protein phosphatase 2 catalytic subunit alpha)
- PRDX3 (peroxiredoxin 3)
- PRMT6 (protein arginine methyltransferase 6)
- SELENON (selenoprotein N)
- SFPQ (splicing factor proline and glutamine rich)
- SLC11A2 (solute carrier family 11 member 2)
- SLC25A28 (solute carrier family 25 member 28)
- SLFN11 (schlafen family member 11)
- SMPDL3A (sphingomyelin phosphodiesterase acid like 3A)
- SNRPB (small nuclear ribonucleoprotein polypeptides B and B1)
- TLCD5 (TLC domain containing 5)
- TP53BP2 (tumor protein p53 binding protein 2)
- TRIM25 (tripartite motif containing 25)
- TRIM71 (tripartite motif containing 71)
- UBE2T (ubiquitin conjugating enzyme E2 T)
- ZFP62 (ZFP62 zinc finger protein)
- ZNF264 (zinc finger protein 264)
- ZNF367 (zinc finger protein 367)
- ZNF703 (zinc finger protein 703)
- ZNF711 (ZFX family zinc finger ZNF711)
- ZNHIT6 (zinc finger HIT-type containing 6)
- ZSCAN12 (zinc finger and SCAN domain containing 12)

Targets supported by Chimeric fragments, HITS-CLIP (41):
- ANP32B (acidic nuclear phosphoprotein 32 family member B)
- AP1G1 (adaptor related protein complex 1 subunit gamma 1)
- ARHGAP5 (Rho GTPase activating protein 5)
- ATF7IP (activating transcription factor 7 interacting protein)
- ATL2 (atlastin GTPase 2)
- ATP2A2 (ATPase sarcoplasmic/endoplasmic reticulum Ca2+ transporting 2)
- ATRAID (all-trans retinoic acid induced differentiation factor)
- ATXN2L (ataxin 2 like)
- BLOC1S5-TXNDC5 (BLOC1S5-TXNDC5 readthrough (NMD candidate))
- CALM1 (calmodulin 1)
- CDK5R1 (cyclin dependent kinase 5 regulatory subunit 1)
- CLTC (clathrin heavy chain)
- COIL (coilin)
- ELOA (elongin A)
- FAM135A (family with sequence similarity 135 member A)
- G3BP1 (G3BP stress granule assembly factor 1)
- GTF2A2 (general transcription factor IIA subunit 2)
- H4C13 (H4 clustered histone 13)
- LATS2 (large tumor suppressor kinase 2)
- LRIG2 (leucine rich repeats and immunoglobulin like domains 2)
- MEGF9 (multiple EGF like domains 9)
- MTF2 (metal response element binding transcription factor 2)
- NOCT (nocturnin)
- PDSS1 (decaprenyl diphosphate synthase subunit 1)
- RANBP6 (RAN binding protein 6)
- RAP2C (RAP2C, member of RAS oncogene family)
- SESN3 (sestrin 3)
- SLC38A2 (solute carrier family 38 member 2)
- TMEM167B (transmembrane protein 167B)
- TRMT5 (tRNA methyltransferase 5)
- TRRAP (transformation/transcription domain associated protein)
- TSC22D3 (TSC22 domain family member 3)
- TXNIP (thioredoxin interacting protein)
- UBR4 (ubiquitin protein ligase E3 component n-recognin 4)
- UTP14C (UTP14C small subunit processome component)
- WASHC4 (WASH complex subunit 4)
- YTHDF1 (YTH N6-methyladenosine RNA binding protein F1)
- YTHDF3 (YTH N6-methyladenosine RNA binding protein F3)
- ZFHX3 (zinc finger homeobox 3)
- ZMYM1 (zinc finger MYM-type containing 1)
- ZMYM2 (zinc finger MYM-type containing 2)

Targets supported by Chimeric fragments, HITS-CLIP, PAR-CLIP (39):
ANKRD13C, ANKRD40, ASXL2, BTBD3, CDCA2, CELF1, CNOT6, CREBRF, E2F3, FBXO30, IGF2BP3, ILF2, KIF5B, KLHL15, LATS1, LCOR, MAT2A, MIER3, MOB1A, MZT1, NFIB, NMT1, PAPOLA, PPP2CB, REL,
RFK, RPS6KA3, SIKE1, SOWAHC, SOX4, SPRED1, SRRM2, TAOK1, TET3, TMEM43, TSR1, VIM, ZBTB33, ZRANB2

Targets supported by Chimeric fragments, HITS-CLIP, PAR-CLIP, qCLASH (3):
- AGO2 (argonaute RISC catalytic component 2)
- ARPP19 (cAMP regulated phosphoprotein 19)
- YWHAH (tyrosine 3-monooxygenase/tryptophan 5-monooxygenase activation protein eta)

Targets supported by Chimeric fragments, HITS-CLIP, qCLASH (1):
HOXA10

Targets supported by Chimeric fragments, PAR-CLIP (13):
- CD274 (CD274 molecule)
- CREB5 (cAMP responsive element binding protein 5)
- ELK4 (ETS transcription factor ELK4)
- HIC2 (HIC ZBTB transcriptional repressor 2)
- LRIF1 (ligand dependent nuclear receptor interacting factor 1)
- NDE1 (nudE neurodevelopment protein 1)
- NFATC2IP (nuclear factor of activated T cells 2 interacting protein)
- PARP1 (poly(ADP-ribose) polymerase 1)
- PRKAA1 (protein kinase AMP-activated catalytic subunit alpha 1)
- TMEM209 (transmembrane protein 209)
- TMEM35B (transmembrane protein 35B)
- TNRC6A (trinucleotide repeat containing adaptor 6A)
- ZNF507 (zinc finger protein 507)

Targets supported by HITS-CLIP (2653):
AAR2, AARS2, ABCA1, ABCA2, ABCA3, ABCA5, ABCB9, ABCC9, ABCE1, ABCF2, ABCF2-H2BK1, ABHD13, ABHD2, ABHD4, ABHD5, ABI2, ABLIM2, ACAT1, ACBD3, ACP1, ACSF2, ACSF3, ACSL1, ACSL3, ACSL4,
ACSS2, ACTN2, ACTR1B, ACTR2, ACTR3B, ACVR2B, ADAM28, ADAMTS1, ADAMTS10, ADAMTS8, ADAMTS9, ADAP1, ADARB1, ADCY2, ADCY9, ADD1, ADGRB3, ADGRF5, ADGRL1, ADGRL3, ADGRV1, ADK, ADORA1, AFF3, AGAP1,
AGL, AGO3, AGPAT1, AGPAT3, AGPAT4, AGPAT5, AGTPBP1, AHCTF1, AHDC1, AHNAK2, AK4, AKAP11, AKAP12, AKAP6, ALDH1A3, ALDH3A2, ALDH6A1, ALG13, ALK, ALKBH5, ALMS1, AMBRA1, AMD1, AMER1, AMER2,
AMFR, AMIGO2, AMMECR1L, ANAPC7, ANGPTL1, ANK2, ANK3, ANKHD1, ANKIB1, ANKRD10, ANKRD11, ANKRD13D, ANKRD17, ANKRD28, ANKRD33B, ANKRD42, ANKRD50, ANKS1A, ANKS1B, ANO3, ANP32E, ANTXR1, ANXA1, ANXA11, ANXA5,
AOX1, AP1B1, AP2B1, AP2M1, AP4E1, AP5M1, APC2, APEX1, APLF, APLP2, APOLD1, APOOL, APPBP2, APPL1, APRT, AQR, ARAP2, ARF1, ARF3, ARF6, ARFGAP1, ARFGEF2, ARHGAP11A, ARHGAP11A-SCG5, ARHGAP11B,
ARHGAP12, ARHGAP28, ARHGAP32, ARHGAP35, ARHGAP8, ARHGEF12, ARHGEF3, ARHGEF37, ARID1B, ARID4A, ARID4B, ARID5A, ARK2N, ARL2BP, ARL4A, ARL5B, ARL6IP6, ARLN, ARMC9, ARMCX2, ARMCX3, ARNT, ARNT2, ARPC1A, ARPP21,
ASAP1, ASB3, ASB7, ASCC2, ASCC3, ASPHD1, ASTN1, ASXL3, ATAD2B, ATF2, ATG4C, ATL1, ATMIN, ATN1, ATP1A1, ATP1A2, ATP1B3, ATP2A3, ATP2B1, ATP5MC3, ATP5PD, ATP6AP1, ATP6V0A1, ATP6V0D1, ATP6V1A,
ATP6V1G2-DDX39B, ATP6V1H, ATP8A1, ATP8A2, ATP9A, ATR, ATRNL1, ATRX, ATXN10, ATXN1L, ATXN7, ATXN7L1, ATXN7L3, AUP1, AUTS2, AXIN1, AXIN2, AXL, B3GALNT1, B3GALT2, BACE1, BAG4, BAK1, BAMBI, BANF1,
BAP1, BAZ1A, BAZ1B, BAZ2A, BCAS1, BCAT1, BCHE, BCKDHB, BCL2L2, BCOR, BECN1, BEND4, BFAR, BGN, BICD1, BICD2, BICRAL, BLM, BLOC1S2, BLTP1, BLTP2, BLVRB, BLZF1, BMAL2, BMI1,
BMP2K, BMS1, BNIP3L, BOD1L1, BORA, BRD2, BRD3, BRD8, BRINP1, BRINP2, BRK1, BRSK2, BRWD3, BSDC1, BSN, BST2, BTAF1, BTBD8, BTG1, BTG3, BUD13, BZW1, BZW2, C1orf122, C1orf21,
C1orf56, C1QL3, C21orf91, C2CD3, C3, C3orf70, C3orf80, C5orf15, C6orf136, C8orf44-SGK3, C8orf82, CA12, CAAP1, CAB39, CACHD1, CACNA2D2, CACNB4, CACNG4, CADM2, CADM3, CADM4, CADPS, CADPS2, CALCOCO2, CALD1,
CALM3, CALN1, CALU, CAMK2G, CAMSAP2, CAMTA1, CAMTA2, CANT1, CANX, CAP1, CAP2, CAPN1, CAPN2, CARMIL1, CARNMT1, CASKIN2, CAV1, CAVIN1, CBFA2T2, CBL, CBLL1, CBLN1, CBX1, CBX3, CBX6,
CCAR1, CCDC102B, CCDC117, CCDC136, CCDC152, CCDC171, CCDC34, CCDC50, CCDC6, CCDC80, CCDC85A, CCNA2, CCNB2, CCNT1, CCP110, CCPG1, CCSER2, CCT7, CD248, CD276, CD44, CD47, CDC27, CDC42BPA, CDC42BPB,
CDC42SE2, CDC6, CDCA4, CDCA7, CDH1, CDH12, CDH13, CDH2, CDH20, CDK16, CDK5RAP1, CDKN2AIP, CDKN2D, CDS1, CDS2, CECR2, CELA3A, CELA3B, CELSR2, CEMIP, CEMIP2, CENPB, CENPF, CENPI, CEP295,
CEP350, CEP57, CEP57L1, CEP68, CERK, CETN2, CETN3, CFH, CFL2, CFLAR, CGAS, CGN, CH25H, CHD2, CHD8, CHKA, CHL1, CHMP4B, CHMP5, CHN1, CHRM3, CHST11, CHSY1, CHTF8, CHUK,
CIAO1, CIB1, CIC, CIRBP, CISD1, CKAP2, CKAP5, CKS2, CLASP1, CLASP2, CLIC4, CLIP3, CLK1, CLMN, CLN3, CLPX, CLSTN3, CLUH, CLVS2, CMBL, CMTM4, CMYA5, CNDP2, CNKSR2, CNOT1,
CNOT10, CNOT11, CNOT2, CNOT6L, CNOT7, CNOT9, CNTN2, CNTNAP1, CNTNAP5, COBLL1, COG1, COG2, COG3, COG5, COL12A1, COL1A1, COL1A2, COL4A1, COL4A4, COL4A5, COL5A1, COL6A3, COLQ, COPB2, COPG1,
COPS2, COPS8, COQ10B, CORO1C, COX15, COX19, COX6C, CPA1, CPE, CPEB2, CPEB3, CPED1, CPLANE1, CPLX1, CPNE1, CPNE3, CPS1, CREB3L4, CREBBP, CRELD1, CRIM1, CRIPT, CROT, CSE1L, CSF1,
CSGALNACT2, CSNK1D, CSNK2A1, CSNK2B, CSRNP3, CSTF2T, CSTPP1, CTBP1, CTBP2, CTDP1, CTNND2, CTPS2, CTRC, CTSC, CTSH, CTSL, CUL1, CUL4A, CUTA, CWC25, CX3CR1, CXCL8, CYCS, CYLD, CYP1B1,
CYP24A1, CYP4V2, CYRIA, DAAM1, DACH2, DAG1, DAP3, DAPK3, DBF4, DBI, DBN1, DBNDD2, DBNL, DCAF16, DCAF6, DCBLD2, DCC, DCHS2, DCK, DCTN1, DCTN4, DCUN1D4, DCX, DDAH1, DDB1,
DDHD1, DDI2, DDR1, DDX1, DDX17, DDX3X, DDX42, DDX46, DDX6, DEDD, DENND2B, DENND2C, DENND5A, DENND5B, DENND6B, DEPTOR, DERPC, DESI1, DGCR2, DGKE, DGKG, DGKH, DGKI, DHDDS, DHX29,
DHX33, DHX36, DHX57, DIAPH1, DIDO1, DIP2A, DIP2B, DIP2C, DIRAS3, DISP1, DISP2, DIXDC1, DKK1, DKK3, DLAT, DLG2, DLGAP1, DLGAP2, DLGAP4, DMXL1, DMXL2, DNAAF9, DNAJA1, DNAJA2, DNAJA4,
DNAJC10, DNAJC11, DNAJC13, DNAJC14, DNAJC6, DNER, DNMT1, DNMT3B, DNPEP, DOCK1, DOCK9, DOK6, DOP1A, DPH2, DPY19L3, DPYSL2, DPYSL3, DRD1, DSCAML1, DSP, DST, DSTN, DTNA, DTX3, DUSP1,
DUSP14, DUSP16, DUSP26, DUSP4, DUSP7, DVL1, DYM, DYNC1H1, DYNC1I1, DYNC2H1, DYNC2I1, DYNC2I2, DYRK1A, DYRK2, DZIP1, DZIP3, E2F2, E2F8, ECE1, ECHS1, ECT2, EDEM3, EDIL3, EDNRB, EDRF1,
EEA1, EEF1AKMT2, EEIG1, EFCAB11, EFCAB14, EFNA3, EFNA5, EFR3A, EFS, EGFR, EGR3, EIF1B, EIF2A, EIF2AK1, EIF2AK3, EIF2AK4, EIF3A, EIF3I, EIF3J, EIF3K, EIF4A1, EIF4E3, EIF4EBP2, EIF4ENIF1, EIF5,
ELAC2, ELAVL1, ELL2, ELMOD1, ELOVL5, ELP1, EMC1, EMC7, EMD, EMILIN2, EML4, EML5, EMP2, EMSY, ENAH, ENC1, ENDOD1, ENO1, ENPP2, ENSG00000213204, ENSG00000255330, ENSG00000255339, ENSG00000255639, ENSG00000256500, ENSG00000256646,
ENSG00000258064, ENSG00000258539, ENSG00000258790, ENSG00000259522, ENSG00000259529, ENSG00000261147, ENSG00000261832, ENSG00000262660, ENSG00000264058, ENSG00000264187, ENSG00000265118, ENSG00000267618, ENSG00000268173, ENSG00000270149, ENSG00000272822, ENSG00000272921, ENSG00000273217, ENSG00000282034, ENSG00000283761, ENSG00000283782, ENSG00000284820, ENSG00000284952, ENSG00000285708, ENSG00000285779, ENSG00000285827,
ENSG00000285932, ENSG00000285953, ENSG00000285991, ENSG00000286001, ENSG00000288550, ENSG00000288591, ENSG00000288683, ENSG00000288698, ENSG00000289027, ENSG00000289697, ENTPD6, EP300, EP400, EPAS1, EPB41L1, EPC1, EPC2, EPG5, EPHA4, EPHA5, EPHA6, EPHA7, EPHB4, EPHB6, EPRS1,
ERBB3, ERCC4, ERLEC1, ERN1, ERP44, ESCO1, ESR1, ESRRG, ESYT2, ETFA, ETS2, ETV1, EXOC3, EXOC5, EXOC6B, EXTL1, EXTL3, F11R, FAABTP, FABP3, FADS1, FAF2, FAIM2, FAM107B, FAM117B,
FAM120C, FAM124A, FAM131B, FAM168A, FAM171A1, FAM199X, FAM204A, FAM222B, FAM53B, FAM8A1, FAM91A1, FANCF, FANCI, FASN, FASTKD1, FASTKD4, FAT1, FAT3, FAT4, FAXC, FAXDC2, FBN1, FBN2, FBXL17, FBXL18,
FBXL20, FBXO25, FBXO28, FBXO31, FBXO42, FBXO45, FBXO7, FBXW11, FBXW7, FCHSD2, FDFT1, FDPS, FDX1, FEZ2, FGD4, FGF1, FGFR1, FH, FILIP1L, FKBP14, FKBP1A, FKBP4, FLCN, FLNA, FLT1,
FMN1, FMN2, FMNL2, FN1, FN3KRP, FNDC3A, FNIP2, FOCAD, FOS, FOXG1, FOXK2, FOXM1, FOXN2, FOXN3, FOXO1, FOXO3, FOXO3B, FOXP2, FRAS1, FRMD4A, FRMD6, FRY, FRYL, FSTL1, FUBP1,
FURIN, FUS, FUT1, FUT8, FYN, FZD3, FZD4, G2E3, GABARAPL2, GABBR1, GABPB1, GABRA2, GABRA3, GABRA5, GABRB2, GABRB3, GABRG2, GAD1, GAD2, GALNT1, GALNT10, GALNT2, GAN, GARNL3, GARS1,
GAS2L3, GBE1, GBF1, GCN1, GDE1, GDF10, GDI1, GDPD1, GDPD5, GFOD1, GFPT1, GFPT2, GHITM, GID8, GIGYF2, GINS2, GIT1, GJA1, GJA3, GJC1, GLI3, GLIS2, GLRA3, GLRB, GLRX3,
GLUD1, GMEB2, GMPS, GNAQ, GNB2, GNB4, GNG12, GNPAT, GNPTAB, GOLGA1, GOLGA2, GOLGA5, GOLGB1, GOLPH3, GON4L, GORASP2, GPATCH8, GPBP1, GPER1, GPHRA, GPM6A, GPR12, GPR137B, GPR137C, GPR139,
GPR156, GPR17, GPR180, GPR22, GPR4, GPR75, GPR84, GPRASP1, GPRC5A, GPRIN1, GPSM2, GPX8, GRB10, GRB2, GREB1, GREB1L, GRIA1, GRIA2, GRIA3, GRIK3, GRIN2A, GRIN2B, GRM1, GRM3, GRM5,
GRWD1, GSK3B, GSPT1, GSR, GSS, GTF3C5, GTPBP1, GTPBP10, GUCY1A1, GUCY1A2, GUF1, GXYLT1, GYS1, H2AZ2, H3-3B, H4C6, HABP4, HACD3, HADH, HAT1, HAX1, HDAC1, HDAC4, HDHD3, HEATR1,
HECA, HECTD2, HECTD4, HELQ, HELZ, HERC1, HERC2, HERC3, HERC6, HEY1, HIBADH, HIF1A, HIF1AN, HIPK2, HLF, HM13, HMCN1, HMGCLL1, HMGN3, HMMR, HNRNPA3, HNRNPAB, HNRNPC, HNRNPD, HNRNPF,
HNRNPH1, HNRNPH2, HNRNPH3, HNRNPK, HOOK3, HOXA5, HOXC11, HP1BP3, HPCAL4, HPS3, HPS5, HS2ST1, HS6ST2, HSF2, HSPA12A, HSPA4, HSPA4L, HSPB6, HTATSF1, HTR2C, HTT, IBTK, ICA1, ICMT, IDE,
IDH2, IFT56, IFT80, IFT81, IFT88, IGFBP4, IGSF3, IGSF9B, IKZF4, IL17RA, IL17RD, IL1A, IL1RAPL1, IL27RA, IL6ST, ILK, INO80B-WBP1, INPP5F, INPPL1, INSIG1, INSM1, INTS1, INTS6, INTS7, INVS,
IPMK, IPO5, IPO9, IQCB1, IQCE, IQGAP1, IQGAP2, IQSEC1, IRAK3, IREB2, IRF2BP2, IRF6, IRS1, IRS2, IRX3, ITGA2, ITGA7, ITGB5, ITGB8, ITIH5, ITPK1, ITPR1, ITPR2, ITPR3, ITPRIPL2,
ITSN1, ITSN2, JADE3, JAG2, JAKMIP3, JAM3, JAZF1, JOSD1, JPH4, JPT2, JTB, JUNB, KALRN, KANK2, KANSL1L, KANSL3, KARS1, KAT2B, KAT6B, KBTBD11, KBTBD2, KBTBD4, KBTBD6, KBTBD7, KCMF1,
KCNA4, KCNC3, KCNJ3, KCNJ9, KCNK10, KCNQ3, KCNRG, KCTD12, KCTD3, KDELR1, KDM2B, KDM3A, KDM3B, KDM4A, KDM5A, KDM5D, KDM6B, KIAA0408, KIAA0586, KIAA1191, KIAA1549, KIAA1549L, KIAA1586, KIAA2013, KIDINS220,
KIF11, KIF13B, KIF14, KIF16B, KIF1A, KIF1B, KIF21A, KIF22, KIF23, KIF26A, KIF2A, KIF2C, KIF3B, KIF5A, KIFC1, KIT, KITLG, KLF10, KLF8, KLF9, KLHL11, KLHL18, KLHL20, KLHL31, KLHL32,
KLHL36, KLHL7, KMT2C, KMT2D, KMT5B, KNL1, KNTC1, KPNA1, KPNA6, KPNB1, KRAS, KRI1, KRR1, KRT222, KRTAP2-3, KYAT1, LACC1, LAGE3, LAMA5, LAMB2, LAMP1, LARGE2, LARP1, LARP4B, LAS1L,
LEO1, LEPROT, LEPROTL1, LETMD1, LGI2, LIFR, LIG1, LIN54, LIN7A, LIN7C, LIPH, LMBR1, LMBRD1, LMO3, LMO7, LMTK1, LMTK2, LNX1, LOC122455342, LONP2, LONRF2, LPCAT4, LPIN1, LPIN3, LPP,
LRATD2, LRBA, LRCH3, LRFN5, LRMDA, LRP1, LRP11, LRP1B, LRPPRC, LRRC40, LRRC4B, LRRC7, LRRC8D, LRRC9, LRRFIP1, LRRK2, LRRN1, LRRN2, LRRTM1, LSM14B, LTAP1, LTN1, LUC7L3, LUZP1, LYNX1,
LYPD3, LYSMD2, LYST, LZTFL1, MACF1, MACO1, MACROH2A1, MADD, MAFB, MAFG, MAGEL2, MAGI1, MAGI2, MAGT1, MAML1, MAML3, MAN1A1, MAN1A2, MAN2A2, MANEA, MAP1A, MAP1LC3A, MAP2, MAP2K1, MAP3K1,
MAP3K11, MAP3K2, MAP3K3, MAP3K7, MAP4K4, MAP4K5, MAP7, MAPK14, MAPK1IP1L, MAPK6, MAPK8, MAPKAPK5, MAPRE2, MAPRE3, MAPT, MARCHF2, MARCHF9, MARF1, MARK1, MAST3, MASTL, MAT2B, MATR3, MAVS, MBD4,
MBD6, MBNL1, MBOAT7, MBTPS1, MCC, MCF2, MCF2L2, MCFD2, MCM3AP, MCPH1, MDGA2, MDK, MDN1, ME2, MED1, MED12, MED12L, MED13L, MED19, MED25, MED28, MEF2A, MEIS2, MEN1, MET,
METAP1, METTL25B, METTL3, MEX3A, MFAP3L, MFF, MFSD12, MFSD8, MGAT4C, MGAT5B, MGST2, MGST3, MICU1, MID1IP1, MIGA1, MIGA2, MIMS2, MINDY2, MINDY3, MIS18BP1, MITF, MKRN1, MKRN2, MLEC, MLIP,
MLLT10, MLPH, MMADHC, MME, MMP16, MMRN1, MMS19, MN1, MNAT1, MNT, MOCOS, MOCS3, MOGS, MON2, MPC2, MPHOSPH8, MPHOSPH9, MPZL2, MROH6, MRPL22, MRPS18C, MRS2, MSANTD3, MSANTD3-TMEFF1, MSANTD4,
MSH2, MSH6, MSL1, MSL2, MSL3, MT2A, MTA3, MTARC1, MTCH1, MTDH, MTIF2, MTMR1, MTMR4, MTMR6, MTMR9, MTOR, MTRF1, MTSS1, MTURN, MTUS1, MUC5B, MVD, MYCBP2, MYEF2, MYH10,
MYH14, MYH9, MYL12A, MYO10, MYO18A, MYO1B, MYO1C, MYO1D, MYO5A, MYO5B, MYO5C, MYO6, MYO9A, MYOF, MYORG, MYOZ3, MYPOP, N4BP2L1, NAA15, NAA35, NAA50, NAB1, NABP1, NADSYN1, NAGLU,
NALCN, NAP1L1, NAP1L4, NAPA, NAPB, NARF, NAV1, NAV2, NBEA, NCAM1, NCAPG2, NCBP3, NCDN, NCK2, NCKAP1, NCOA1, NCOA2, NCOA3, NCOA4, NCOA7, NCOR2, NDFIP1, NDFIP2, NDRG2, NDST3,
NDUFA5, NDUFA9, NDUFAF3, NDUFB5, NDUFB8, NDUFS1, NDUFV1, NECAP1, NEDD1, NEDD4, NEDD4L, NEGR1, NEK2, NEK7, NEK9, NELL2, NEMP1, NEUROD6, NF1, NFE2L1, NFE2L2, NFIA, NFIC, NFKB1, NFKBIZ,
NFXL1, NFYA, NGF, NIPA1, NIPA2, NIPBL, NIPSNAP1, NISCH, NIT2, NKAIN2, NKRF, NKTR, NLGN1, NLGN4X, NLN, NNAT, NNT, NOLC1, NONO, NOP14, NOP9, NOVA1, NOVA2, NPAS2, NPAT,
NPC1, NR1D2, NR2C1, NR2C2, NR2F2, NR4A3, NRDC, NREP, NRG2, NRIP1, NRN1, NRP1, NRROS, NRXN1, NRXN3, NSD3, NSFL1C, NSMCE1, NSMCE4A, NSMF, NSUN3, NT5DC1, NT5DC2, NTMT1, NUDT12,
NUDT15, NUDT4B, NUFIP2, NUMA1, NUMB, NUP133, NUP205, NUP210L, NUP214, NUP58, NUP62, NUS1, NXPE3, NXPH4, NYAP2, OAZ2, ODC1, OGDH, OGDHL, OGFRL1, OLFM3, ONECUT2, OPALIN, OPCML, OPRD1,
ORAI2, OSBP, OSBPL1A, OSBPL8, OSTF1, OTUD1, OTUD3, OXCT1, OXR1, OXSR1, P2RY13, P4HB, PAAF1, PABPC3, PABPC4, PACS1, PAFAH1B1, PAFAH2, PAICS, PAIP1, PAK5, PALLD, PALM, PALS1, PALS2,
PAN3, PANK2, PAPLN, PAPOLG, PAPSS1, PARN, PARP14, PATJ, PAX9, PAXBP1, PAXIP1, PBXIP1, PCDH1, PCDH17, PCDH18, PCDH19, PCDH8, PCDH9, PCDHA1, PCDHA10, PCDHA11, PCDHA12, PCDHA13, PCDHA3, PCDHA4,
PCDHA5, PCDHA6, PCDHA7, PCDHA8, PCDHAC1, PCDHAC2, PCDHB14, PCDHB4, PCDHGA1, PCDHGA10, PCDHGA11, PCDHGA12, PCDHGA2, PCDHGA4, PCDHGA5, PCDHGA6, PCDHGA7, PCDHGA8, PCDHGA9, PCDHGB1, PCDHGB2, PCDHGB3, PCDHGB4, PCDHGB5, PCDHGB6,
PCDHGB7, PCDHGC3, PCDHGC4, PCDHGC5, PCF11, PCGF3, PCGF5, PCLO, PCMT1, PCSK7, PCYOX1, PDCD6IP, PDE10A, PDE1A, PDE1B, PDE2A, PDE3A, PDE4B, PDE8B, PDGFA, PDGFC, PDHA1, PDIA6, PDK3, PDLIM3,
PDS5A, PDS5B, PDZD8, PEA15, PEAK1, PEG3, PELI2, PELP1, PEMT, PER3, PEX1, PEX12, PEX26, PEX3, PEX5, PEX7, PFKFB3, PFN1, PGAP1, PGBD5, PGD, PGGT1B, PGK1, PGM1, PGM2

microRNA: hsa-miR-320c
